Organism: Homo sapiens
Source: Enrichr library Rare Diseases GeneRIF ARCHS4 Predictions
Set type: genes associated with a disease
Resource: https://www.ncbi.nlm.nih.gov/gene/about-generif

Genes (200):
MX2, CD80, TMEM131L, AOAH, HLA-DRB1, CSK, AKNA, ARHGAP45, TMC6, ITGAL, TRAF3IP3, PRKCD, STK4, SLAMF1, CD79A, RNF213, APBB1IP, TAP1, ANGPTL6, STAT6, DOK3, RCSD1, RPS6KA1, STK17B, PLEKHA2,
SASH3, HLA-DPA1, HCLS1, SAMHD1, PAX5, PIK3CG, ZBTB32, LSP1, IKZF2, ARHGEF1, ATM, PIK3CD, LYN, MOB3A, HLA-E, REL, BTK, FCGR2B, SSH2, DOCK8, HLA-DOA, CYTIP, PIK3R6, SP100, MBNL1,
RAC2, HLA-DRB3, IRF5, CORO1A, SORL1, PPP1R16B, CD70, NCKAP1L, CCDC88C, IKZF3, ETS1, NFKBIE, HVCN1, LGALS9, PSD4, AC013264.1, DOCK10, PTPN22, NIN, CARD11, SH3BP1, CARMIL2, NOD2, LPXN, HLA-DMB,
RHOG, RASSF5, HLA-DRA, PTPRC, AKAP13, GCSAM, TRIM22, CCDC88B, TLR10, NLRC5, JAK3, RIN3, SMAP2, LAPTM5, HLA-DQA1, SLC12A6, CD37, DOCK2, LILRB1, HLA-B, WAS, ARAP1, NUP210, ANKRD44, CTSS,
UBALD2, TNFRSF14, CD48, HLA-A, PTK2B, SPN, SP110, DENND1C, ENTPD1, FCRLA, RUNX3, PLCB2, CD53, CIITA, RAPGEF1, IRF8, DENND3, PIK3R5, GPSM3, MCOLN2, ARHGAP4, MAP4K1, ACAP1, XXBAC-BPG246D15.9, IL16,
RFTN1, PIK3AP1, ARHGAP25, FCER2, SIPA1, IKZF1, LCP2, FMNL3, IRF4, PARVG, PTPN6, NRROS, FCMR, PRMT2IP, MPEG1, SYNE3, OAS2, FMNL1, CD226, GMIP, IL21R, HLA-DPB1, BLK, INPP5D, RELT,
ARHGAP30, TRAPPC10, TFEB, KDM2A, TLR6, WIPF1, GRK2, NBEAL2, P2RY8, CDC42SE1, IL10RA, CFLAR, SP140, CLEC17A, STX11, KLF13, TNFRSF1B, P2RY10, SYK, LY75, FGD2, IFI16, ADCY7, LCP1, DUSP2,
PLEK, NCF1, THEMIS2, FNBP1, ELF4, TEP1, RASAL3, TNFRSF13B, TMC8, TRAF1, CYTH1, WDFY4, NFKB2, GVINP1, MYO1G, CCL22, EBI3, TYK2, CD22, ALOX5, EVI2B, GPR15, CD19, CD74, PARP14

Gene set: Enteropathy-associated T-cell lymphoma
